GOBP_REGULATION_OF_DNA_REPLICATION
Homo sapiens, MSigDB 2026.2.Hs, GO biological process

regulation of DNA replication

Exact source: GO:0006275

Members (121):
- ING5 (inhibitor of growth family member 5)
- DBF4B (DBF4B-CDC7 kinase regulatory subunit)
- DTL (denticleless E3 ubiquitin protein ligase adapter)
- LIG3 (DNA ligase 3)
- PDS5A (PDS5 cohesin associated factor A)
- JADE1 (jade family PHD finger 1)
- MCM4 (minichromosome maintenance complex component 4)
- CTC1 (CST telomere replication complex component 1)
- DNA2 (DNA replication helicase/nuclease 2)
- E2F7 (E2F transcription factor 7)
- CHRAC1 (chromatin accessibility complex subunit 1)
- CACYBP (calcyclin binding protein)
- EHMT2 (euchromatic histone lysine methyltransferase 2)
- OBI1 (ORC ubiquitin ligase 1)
- MEAF6 (MYST/Esa1 associated factor 6)
- ORC3 (origin recognition complex subunit 3)
- MCM3 (minichromosome maintenance complex component 3)
- TNFAIP1 (TNF alpha induced protein 1)
- SMC3 (structural maintenance of chromosomes 3)
- NUCKS1 (nuclear casein kinase and cyclin dependent kinase substrate 1)
- ANKRD17 (ankyrin repeat domain 17)
- DACH1 (dachshund family transcription factor 1)
- INO80C (INO80 complex subunit C)
- UCN (urocortin)
- ORC5 (origin recognition complex subunit 5)
- DYNLL1 (dynein light chain LC8-type 1)
- CUL4B (cullin 4B)
- GLI2 (GLI family zinc finger 2)
- NFRKB (nuclear factor related to kappaB binding protein)
- DSCC1 (DNA replication and sister chromatid cohesion 1)
- AICDA (activation induced cytidine deaminase)
- TIMELESS (timeless circadian regulator)
- NBN (nibrin)
- MCM2 (minichromosome maintenance complex component 2)
- ESCO1 (establishment of sister chromatid cohesion N-acetyltransferase 1)
- MCM5 (minichromosome maintenance complex component 5)
- WIZ (WIZ zinc finger)
- NPM2 (nucleophosmin/nucleoplasmin 2)
- PCNA (proliferating cell nuclear antigen)
- E2F8 (E2F transcription factor 8)
- INO80 (INO80 complex ATPase subunit)
- RBBP6 (RB binding protein 6, ubiquitin ligase)
- CDT1 (chromatin licensing and DNA replication factor 1)
- GMNC (geminin coiled-coil domain containing)
- CDC6 (cell division cycle 6)
- ENDOG (endonuclease G)
- JADE3 (jade family PHD finger 3)
- SSBP1 (single stranded DNA binding protein 1)
- RUVBL2 (RuvB like AAA ATPase 2)
- INO80D (INO80 complex subunit D)
- ACVRL1 (activin A receptor like type 1)
- WEE1 (WEE1 G2 checkpoint kinase)
- ESCO2 (establishment of sister chromatid cohesion N-acetyltransferase 2)
- CUL4A (cullin 4A)
- ID3 (inhibitor of DNA binding 3)
- TFPT (TCF3 fusion partner)
- NUGGC (nuclear GTPase, germinal center associated)
- ACTR5 (actin related protein 5)
- FBXO5 (F-box protein 5)
- S100A11 (S100 calcium binding protein A11)
- MCM7 (minichromosome maintenance complex component 7)
- FAF1 (Fas associated factor 1)
- CDC7 (cell division cycle 7)
- CDK2 (cyclin dependent kinase 2)
- WRNIP1 (WRN helicase interacting protein 1)
- STN1 (STN1 subunit of CST complex)
- TERF1 (telomeric repeat binding factor 1)
- MCIDAS (multiciliate differentiation and DNA synthesis associated cell cycle protein)
- AGER (advanced glycosylation end-product specific receptor)
- BCL6 (BCL6 transcription repressor)
- TIPIN (TIMELESS interacting protein)
- ACTL6A (actin like 6A)
- DBF4 (DBF4-CDC7 kinase regulatory subunit)
- ATRX (ATRX chromatin remodeler)
- GMNN (geminin DNA replication inhibitor)
- CCNA2 (cyclin A2)
- KAT7 (lysine acetyltransferase 7)
- ZBTB38 (zinc finger and BTB domain containing 38)
- DDB1 (damage specific DNA binding protein 1)
- BRPF3 (bromodomain and PHD finger containing 3)
- UCHL5 (ubiquitin C-terminal hydrolase L5)
- JADE2 (jade family PHD finger 2)
- EGFR (epidermal growth factor receptor)
- ATAD5 (ATPase family AAA domain containing 5)
- GLI1 (GLI family zinc finger 1)
- CUL2 (cullin 2)
- INO80B (INO80 complex subunit B)
- YY1 (YY1 transcription factor)
- CDKN1B (cyclin dependent kinase inhibitor 1B)
- MCRS1 (microspherule protein 1)
- PTK6 (protein tyrosine kinase 6)
- DHX9 (DExH-box helicase 9)
- METTL4 (methyltransferase 4, N6-adenosine)
- CDC25A (cell division cycle 25A)
- ELOC (elongin C)
- RUVBL1 (RuvB like AAA ATPase 1)
- TICRR (TOPBP1 interacting checkpoint and replication regulator)
- SLFN11 (schlafen family member 11)
- CDK1 (cyclin dependent kinase 1)
- SMARCA5 (SNF2 related chromatin remodeling ATPase 5)
- RAD17 (RAD17 checkpoint clamp loader component)
- USP37 (ubiquitin specific peptidase 37)
- GTPBP4 (GTP binding protein 4)
- ELOB (elongin B)
- BAZ1A (bromodomain adjacent to zinc finger domain 1A)
- LRR1 (leucine rich repeat protein 1)
- KCTD13 (potassium channel tetramerization domain containing 13)
- WAPL (WAPL cohesin release factor)
- RBX1 (ring-box 1)
- POLE3 (DNA polymerase epsilon 3, accessory subunit)
- MCM6 (minichromosome maintenance complex component 6)
- GDF2 (growth differentiation factor 2)
- ENPP7 (ectonucleotide pyrophosphatase/phosphodiesterase 7)
- HCRT (hypocretin neuropeptide precursor)
- ACTR8 (actin related protein 8)
- INO80E (INO80 complex subunit E)
- TSPYL2 (TSPY like 2)
- ATR (ATR checkpoint kinase)
- EREG (epiregulin)
- CDKN1A (cyclin dependent kinase inhibitor 1A)
- ATF1 (activating transcription factor 1)
